Organism: Macaca mulatta
Source: Gene Ontology annotations
Aspect: molecular function
Evidence codes: IBA biological aspect of ancestor

Genes annotated directly (1):
- COQ7 (coenzyme Q7, hydroxylase): enables, IBA

GO term: 3-demethoxyubiquinone 3-hydroxylase (NADH) activity
Catalysis of the reaction: a 5-methoxy-2-methyl-3-(all-trans-polyprenyl)benzoquinone + NADH + O2 = a 3-demethylubiquinone + NAD+ + H2O.
Identifier: GO:0160224
Synonyms: 5-methoxy-2-methyl-3-(all-trans-polyprenyl)benzoquinone,NADH:oxygen oxidoreductase (5-hydroxylating) activity
Parent terms: is a oxidoreductase activity, acting on paired donors, with incorporation or reduction of molecular oxygen, NAD(P)H as one donor, and incorporation of one atom of oxygen
